Organism: Caenorhabditis elegans
Source: Alliance of Genome Resources disease annotations
Evidence codes: IMP mutant phenotype

Associated genes (1):
- raga-1 (GTP-binding protein): implicated, IMP PMID:40385374; IMP (ok386) PMID:40385374

Disease: ragopathy
A syndrome that has material basis in mutations in heterodimeric Ras-related small GTP-binding proteins (Rag-GTPases), which bind mTORC1 in an amino acid-dependent manner and serve as crucial regulators of its kinase activity towards various substrates.
Identifier: DOID:0061140
Parent terms: is a syndrome
